GO term: regulation of artery smooth muscle contraction
Species: Bos taurus
Database: Gene Ontology annotations
Description: Any process that modulates the frequency, rate or extent of artery smooth muscle contraction.
Identifier: GO:1905654
Parent terms: is a regulation of vascular associated smooth muscle contraction
Regulates: regulates artery smooth muscle contraction
Aspect: biological process
Evidence codes: IEA electronic annotation

Genes annotated directly (1):
- CALHM5 (calcium homeostasis modulator family member 5): involved in, IEA
